Organism: Homo sapiens
Source: Orphanet rare diseases and associated genes

Associated genes (3):
- POLR3B (RNA polymerase III subunit B): disease-causing germline mutation(s), PMID:22855961 PMID:22036172
- POLR3A (RNA polymerase III subunit A): disease-causing germline mutation(s), PMID:21855841 PMID:22855961
- POLR1C (RNA polymerase I and III subunit C): disease-causing germline mutation(s), PMID:26151409

Disease: Hypomyelination-hypogonadotropic hypogonadism-hypodontia syndrome
Identifier: ORPHA:88637
Parent terms: is a 4H leukodystrophy; is a Rare syndromic intellectual disability without multiple congenital anomalies/dysmorphic syndrome; is a Rare disorder with multisystemic involvement and congenital hypogonadotropic hypogonadism
